Organism: Canis lupus familiaris
Source: Gene Ontology annotations
Aspect: biological process
Evidence codes: ISS sequence or structural similarity

Genes annotated directly (1):
- GLUL (glutamate-ammonia ligase): involved in, ISS

GO term: intracellular ammonium homeostasis
A homeostatic process involved in the maintenance of a steady state level of ammonium within a cell.
Identifier: GO:0097275
Synonyms: cellular ammonia homeostasis; cellular ammonium homeostasis
Parent terms: is a intracellular chemical homeostasis; is a ammonium homeostasis
